Transcription factor: HOXA4 (homeobox A4)
Species: Homo sapiens
Database: ChEA3 tissue library, other lower GI
Content: genes co-expressed with the factor in samples of this tissue

Co-expressed genes (300):
SLC38A3, WFIKKN2, TSPEAR, PPP1R9B, ADRB3, BTNL10P, TMEM98, MICE, FOXC2, ACR, SMIM10L2A, RP11-106M3.2, PCBP2, FIGNL2, FGF14, MED28P7, NKX2-2, VPS11, NBPF1, RPS21P1, CTD-2285G11.1, ZNF629, XKR7, FMO2, SH3BP1,
ABHD16A, FOXD3, HNRNPCP2, COCH, RP1-152L7.5, GBGT1, AC005779.2, CRHBP, GREP1, RPS10P5, DCP1A, FBP2, CCDC192, MYADML2, PTCHD3P1, KIZ, CTD-2134P3.2, AC213203.1, RPSAP41, PTMAP2, CHRNB2, STRIP1, TCAF2P1, ST7, CADM3,
RPL23AP11, CPLX3, KDM4E, RP4-803A2.2, XXBAC-BPG181B23.6, RPS21P4, RPL23AP1, RP11-50E11.2, GS1-259H13.13, AC093724.2, RP11-1036E20.7, PRAC2, SIGLEC17P, NUTM2A, AC055876.1, TBC1D26, AC090958.5, HSFY2, OR8T1P, RFPL1, ENPP7P3, C3orf80, PGBD4P3, OR5BT1P, RP13-210D15.9,
ACTN3, RP11-123K3.4, RP11-690I21.3, CALML3, RP11-382B18.5, CTXN2, TSLP, RP11-23J9.6, RP11-23J9.7, CH17-478G19.2, CAPN5, RP11-586K12.13, NUP210P3, ENPP7P7, PFN1P4, AC073464.7, NBPF7P, RP11-885B4.2, BMS1P21, MALL, R3HDM2, CDH9, AC010642.2, PFN1P10, TRBV27,
RPL23AP18, C1QTNF9B, CYP4F23P, CTD-2547E10.6, PGAM2, FAM27B, NBPF6, RBBP4P2, ANTXRL, UBE2L4, TRGV3, AC007228.8, OR5BK1P, TBC1D14, PDZK1P1, ZNF705EP, RPS9P1, DEFB109D, DEFB109B, RP11-343C2.9, LRRC77P, BP-2171C21.2, PFN1P3, TRGV1, PTMAP4,
RP11-141C7.2, RBMY2TP, RP11-141C7.5, NBPF4, BAHD1, RP11-84A14.6, RP11-756A22.7, AC096579.13, AP002884.2, SMURF2P1, PPP1R2P1, NBPF5P, GS1-600G8.4, GPR79P, PFN1P6, HMGN2P47, OR10Y1P, CPSF1P1, CEACAM20, RP4-614O4.11, GOLGA8M, ZBTB32, ENPP7P2, CDRT15, ATXN3L,
RP11-303G3.6, VENTXP6, TMEM247, RP3-465N24.5, RP11-262H14.11, AC025263.3, ANTXRLP1, RBMY2EP, AP005242.1, RP11-1223D19.2, SLC25A24P1, HCG22, RP11-15B24.3, RTL1, MYH1, KRT89P, RP11-274B21.12, AKR1C8, CCDC179, API5P2, TRGV4, UBE2L2, AL365273.1, HMGB3P20, RP11-403I13.9,
MRPS6P2, FAM187B2P, SULT1A3, OR52V1P, IFNWP19, RP11-58C22.1, NLRP3P1, ST3GAL1P1, RP11-741G21.1, ENPP7P4, RP11-69H7.2, RP11-157L3.6, LILRP2, BMS1P7, MOXD2P, RP5-1059H15.1, RP11-495P10.9, NIPA2P1, AC010547.9, OOSP1, RP1-172N19.1, HNRNPA1P7, OR7E12P, ACKR5, RP11-481L19.3,
RP11-440I14.4, SPTLC1P1, RP11-369J21.13, RP11-474N8.9, SNX18P26, FAM74A3, RNY4P13, RP11-55J15.2, AC130709.1, FADS2B, XX-FW81066F1.2, OR8B1P, RP5-875O13.7, AF011889.5, RP11-345F18.1, RP11-453E17.3, RP11-12A20.11, ZBTB45P1, AC114737.3, RHOBTB2, UOX, IMPA1P1, PKD1L3, GLUD1P6, CDK5R2,
YTHDF3, CTC-295J13.3, SLC6A21P, HMGN2P28, RP11-481L19.2, SLC25A24P2, AC240274.1, RP11-128B16.5, RP11-402G3.5, FAM25A, PIK3R6, TRBV11-1, AC092573.2, RP11-403I13.4, TRBV11-3, BTG1P1, SNX18P2, PARP4P3, FAM27D1, IQSEC3, AC027682.1, KCNIP2, RP11-403P17.5, ZNF839P1, HNRNPA1P62,
SEC16B, AC144568.4, HMGN2P20, RP11-508N22.9, RP11-505K9.4, RP11-12A20.13, SIGLEC6, PAGE5, RP11-100G15.12, MT1CP, RP11-403F21.4, POLDIP2, OR52H2P, ZNF512, NME2P1, PPP1R2, GHRL, CCDC196, ABCB1, TEX12, NPM1P43, RP1-302G2.5, SVIL2P, OR5BA1P, HNRNPA1P9,
AC007283.4, BMS1P3, RP11-454P7.3, CHRM1, RP11-368M16.9, IL36RN, HNRNPA3P7, RP11-83J16.3, RP11-64D22.5, FAM238A, RP5-937E21.8, CD99P1, HNRNPA1P33, RP11-723O4.3, C5orf67, RP11-214K3.25, UBE2Q2P6, KRTAP5-2, RP11-536C10.20, HMGN2P27, IGHE, OR2A1, RP11-576N17.3, CTD-2313N18.7, CTC-250P20.2
